# pyrimidine nucleotide transmembrane transporter activity

Organism: Mus musculus
Source: Gene Ontology annotations
Aspect: molecular function
Evidence codes: IBA biological aspect of ancestor; IEA electronic annotation; ISO sequence orthology; ISS sequence or structural similarity

Enables the transfer of a pyrimidine nucleotide, any compound consisting of a pyrimidine nucleoside esterified with (ortho)phosphate, from one side of a membrane to the other.

Genes annotated directly (2):
- Slc25a36 (solute carrier family 25, member 36): enables, IEA; ISS; IBA; ISO
- Slc25a33 (solute carrier family 25, member 33): enables, IEA; ISS; IBA; ISO

Identifier: GO:0015218
Parent terms: is a nucleotide transmembrane transporter activity
